Gene set: exit from mitosis (GO:0010458)
Species: Drosophila melanogaster
Database: FlyEnrichr library GO Biological Process GeneRIF
Set type: genes linked to the term through PubMed papers that mention both

Genes (19):
192347, cal1, Cenp-C, cg, CycB3, dlg1, Drp1, endos, eya, fzy, gwl, Hsp83, mad2, Mps1, polo, Pp1-87B, so, Sse, tws
